Cell type: Mesangial Cell, kidney
Species: Homo sapiens
Database: Human Reference Atlas ASCT+B tables
Located in: glomerular mesangium
Organ: kidney
References: PMID:31249312, PMCID:PMC6597610; https://doi.org/10.1038/s41467-019-10861-2; https://doi.org/10.1172/jci.insight.133267; https://doi.org/10.1038/s41586-020-2941-1; https://doi.org/10.1073/pnas.2005477117

Gene markers (6):
- ITGA8 (integrin subunit alpha 8)
- PDGFRB (platelet derived growth factor receptor beta)
- PIEZO2 (piezo type mechanosensitive ion channel component 2)
- POSTN (periostin)
- ROBO1 (roundabout guidance receptor 1)
- SYNPO2 (synaptopodin 2)
